# nuclear pore transmembrane ring

Organism: Gallus gallus
Source: Gene Ontology annotations
Aspect: cellular component
Evidence codes: IBA biological aspect of ancestor

A subcomplex of the nuclear pore complex (NPC) that spans the nuclear membrane and anchors the NPC to the nuclear envelope. In S. cerevisiae, the transmembrane ring is composed of Pom152p, Pom34p, and Ndc1p. In vertebrates, it is composed of Gp210, Ndc1, and Pom121. Components are arranged in 8-fold symmetrical 'spokes' around the central transport channel. A single 'spoke', can be isolated and is sometime referred to as the Ndc1 complex.

Genes annotated directly (1):
- NDC1 (NDC1 transmembrane nucleoporin): part of, IBA

Identifier: GO:0070762
Synonyms: NDC1 complex; NDC1 subcomplex
Parent terms: is a nuclear protein-containing complex; part of nuclear pore
